Other Specified Peritonitis
Homo sapiens, Harmonizome dataset DisGeNET Gene-Disease Associations

Link: https://www.disgenet.org/browser/0/1/0/C0029823
Set type: disease
Association: gene-disease associations curated from genetic association studies
Measurement: genetic association by data aggregation from genome-wide association and other genetic association studies

Genes (8):
A2M, ADA, ALDOB, BECN1, ESR1, ESR2, TNF, XDH
